Organism: Homo sapiens
Source: Gene Ontology annotations
Aspect: biological process
Evidence codes: IBA biological aspect of ancestor; IEA electronic annotation

Genes annotated directly (3):
- LEP (leptin): involved in, IEA
- KISS1 (KiSS-1 metastasis suppressor): involved in, IBA
- TACR3 (tachykinin receptor 3): involved in, IEA

GO term: positive regulation of luteinizing hormone secretion
Any process that activates or increases the frequency, rate or extent of the regulated release of luteinizing hormone.
Identifier: GO:0033686
Synonyms: up regulation of luteinizing hormone secretion; up-regulation of luteinizing hormone secretion; upregulation of luteinizing hormone secretion
Parent terms: is a positive regulation of gonadotropin secretion; is a regulation of luteinizing hormone secretion
Regulates: positively regulates luteinizing hormone secretion
